spinocerebellar ataxia 36
Xenopus laevis, Alliance of Genome Resources disease annotations

An autosomal dominant cerebellar ataxia that is characterized by progressive ataxia, dysarthria, hyperreflexia, sensiorineural hearing loss and muscle atrophy, has material basis in mutation in the NOP56 gene.

Identifier: DOID:0050983
Synonyms: SCA36; spinocerebellar ataxia type 36
Parent terms: is a autosomal dominant cerebellar ataxia
Evidence codes: IEA electronic annotation

Associated genes (1):
- nop56.L (NOP56 ribonucleoprotein L homeolog): implicated via orthology, IEA based on NOP56 (Hsa)
